# response to cocaine

Organism: Homo sapiens
Source: Harmonizome dataset GO Biological Process Annotations 2015
Set type: biological process

Any process that results in a change in state or activity of a cell or an organism (in terms of movement, secretion, enzyme production, gene expression, etc.) as a result of a cocaine stimulus. Cocaine is a crystalline alkaloid obtained from the leaves of the coca plant. (Gene Ontology, GO_0042220)

Genes (26):
DRD2, HDAC2, EGR1, PTK2B, SMPD1, HTR1B, CNR1, CHRNB2, HDAC5, MDM2, DRD5, DPYSL2, HTR3A, SLC18A2, CRH, OXTR, HNMT, TACR3, EN1, CRHBP, OPRM1, SNCG, SLC6A3, OXT, SLC6A1,
DRD3

Link: http://amigo.geneontology.org/amigo/term/GO:0042220
